DG(22:0/0:0/14:1n5)
Homo sapiens, Harmonizome dataset HMDB Metabolites of Enzymes

Link: http://www.hmdb.ca/metabolites/HMDB56089
Set type: metabolite
Association: protein-metabolite associations by manual literature curation
Measurement: association by literature curation

Genes (108):
- AGK (acylglycerol kinase)
- AKAP13 (A-kinase anchoring protein 13)
- ARAF (A-Raf proto-oncogene, serine/threonine kinase)
- ARHGAP29 (Rho GTPase activating protein 29)
- ARHGAP45 (Rho GTPase activating protein 45)
- ARHGEF2 (Rho/Rac guanine nucleotide exchange factor 2)
- ARHGEF28 (Rho guanine nucleotide exchange factor 28)
- AWAT1 (acyl-CoA wax alcohol acyltransferase 1)
- AWAT2 (acyl-CoA wax alcohol acyltransferase 2)
- BRAF (B-Raf proto-oncogene, serine/threonine kinase)
- CDC42BPA (CDC42 binding protein kinase alpha)
- CDC42BPB (CDC42 binding protein kinase beta)
- CDC42BPG (CDC42 binding protein kinase gamma)
- CDIPT (CDP-diacylglycerol--inositol 3-phosphatidyltransferase)
- CDS1 (CDP-diacylglycerol synthase 1)
- CDS2 (CDP-diacylglycerol synthase 2)
- CEL (carboxyl ester lipase)
- CHPT1 (choline phosphotransferase 1)
- CIT (citron rho-interacting serine/threonine kinase)
- DAGLA (diacylglycerol lipase alpha)
- DAGLB (diacylglycerol lipase beta)
- DEF8 (differentially expressed in FDCP 8 homolog)
- DGAT1 (diacylglycerol O-acyltransferase 1)
- DGAT2 (diacylglycerol O-acyltransferase 2)
- DGAT2L6 (diacylglycerol O-acyltransferase 2 like 6)
- DGKA (diacylglycerol kinase alpha)
- DGKB (diacylglycerol kinase beta)
- DGKD (diacylglycerol kinase delta)
- DGKE (diacylglycerol kinase epsilon)
- DGKG (diacylglycerol kinase gamma)
- DGKH (diacylglycerol kinase eta)
- DGKI (diacylglycerol kinase iota)
- DGKK (diacylglycerol kinase kappa)
- DGKQ (diacylglycerol kinase theta)
- GAL3ST1 (galactose-3-O-sulfotransferase 1)
- GMIP (GEM interacting protein)
- KSR1 (kinase suppressor of ras 1)
- KSR2 (kinase suppressor of ras 2)
- LIPC (lipase C, hepatic type)
- LIPE (lipase E, hormone sensitive type)
- LIPF (lipase F, gastric type)
- LIPG (lipase G, endothelial type)
- LPL (lipoprotein lipase)
- MOGAT1 (monoacylglycerol O-acyltransferase 1)
- MOGAT2 (monoacylglycerol O-acyltransferase 2)
- MOGAT3 (monoacylglycerol O-acyltransferase 3)
- MYO9B (myosin IXB)
- PCYT1A (phosphate cytidylyltransferase 1A, choline)
- PGS1 (phosphatidylglycerophosphate synthase 1)
- PITPNM1 (phosphatidylinositol transfer protein membrane associated 1)
- PLCB1 (phospholipase C beta 1)
- PLCB2 (phospholipase C beta 2)
- PLCB3 (phospholipase C beta 3)
- PLCB4 (phospholipase C beta 4)
- PLCD1 (phospholipase C delta 1)
- PLCD3 (phospholipase C delta 3)
- PLCD4 (phospholipase C delta 4)
- PLCE1 (phospholipase C epsilon 1)
- PLCG1 (phospholipase C gamma 1)
- PLCG2 (phospholipase C gamma 2)
- PLCH1 (phospholipase C eta 1)
- PLCH2 (phospholipase C eta 2)
- PLCZ1 (phospholipase C zeta 1)
- PLEKHM1 (pleckstrin homology and RUN domain containing M1)
- PLEKHM3 (pleckstrin homology domain containing M3)
- PLPP1 (phospholipid phosphatase 1)
- PLPP2 (phospholipid phosphatase 2)
- PLPP3 (phospholipid phosphatase 3)
- PNLIP (pancreatic lipase)
- PNLIPRP1 (pancreatic lipase related protein 1)
- PNLIPRP2 (pancreatic lipase related protein 2 (gene/pseudogene))
- PNLIPRP3 (pancreatic lipase related protein 3)
- PNPLA2 (patatin like domain 2, triacylglycerol lipase)
- PNPLA3 (patatin like domain 3, 1-acylglycerol-3-phosphate O-acyltransferase)
- PNPLA4 (patatin like domain 4, phospholipase and triacylglycerol lipase)
- PRKCA (protein kinase C alpha)
- PRKCB (protein kinase C beta)
- PRKCD (protein kinase C delta)
- PRKCE (protein kinase C epsilon)
- PRKCG (protein kinase C gamma)
- PRKCH (protein kinase C eta)
- PRKCI (protein kinase C iota)
- PRKCQ (protein kinase C theta)
- PRKCZ (protein kinase C zeta)
- PRKD1 (protein kinase D1)
- PRKD2 (protein kinase D2)
- PRKD3 (protein kinase D3)
- RAF1 (Raf-1 proto-oncogene, serine/threonine kinase)
- RAPGEF2 (Rap guanine nucleotide exchange factor 2)
- RASGRP1 (RAS guanyl releasing protein 1)
- RASGRP2 (RAS guanyl releasing protein 2)
- RASGRP4 (RAS guanyl releasing protein 4)
- RASSF1 (Ras association domain family member 1)
- ROCK1 (Rho associated coiled-coil containing protein kinase 1)
- ROCK2 (Rho associated coiled-coil containing protein kinase 2)
- SGMS1 (sphingomyelin synthase 1)
- SGMS2 (sphingomyelin synthase 2)
- SLC27A1 (solute carrier family 27 member 1)
- STAC3 (SH3 and cysteine rich domain 3)
- TNS2 (tensin 2)
- TRPC3 (transient receptor potential cation channel subfamily C member 3)
- TRPC6 (transient receptor potential cation channel subfamily C member 6)
- TRPC7 (transient receptor potential cation channel subfamily C member 7)
- UNC13A (unc-13 homolog A)
- UNC13B (unc-13 homolog B)
- UNC13C (unc-13 homolog C)
- VAV2 (vav guanine nucleotide exchange factor 2)
- VAV3 (vav guanine nucleotide exchange factor 3)
